Organism: Homo sapiens
Source: miEAA, GO Annotations indirect mature

microRNAs (509):
hsa-miR-6894-3p, hsa-miR-4778-3p, hsa-miR-4772-3p, hsa-miR-1306-5p, hsa-miR-4649-5p, hsa-miR-381-5p, hsa-miR-548y, hsa-let-7a-5p, hsa-miR-410-5p, hsa-miR-215-5p, hsa-miR-5011-5p, hsa-miR-192-5p, hsa-miR-410-3p, hsa-miR-1278, hsa-miR-30c-5p, hsa-miR-4731-3p, hsa-miR-744-3p, hsa-miR-3678-3p, hsa-miR-5589-3p, hsa-miR-6791-5p, hsa-miR-6127, hsa-miR-190a-5p, hsa-miR-7151-3p, hsa-miR-34a-5p, hsa-miR-1914-3p,
hsa-miR-6873-3p, hsa-miR-429, hsa-miR-8080, hsa-miR-142-3p, hsa-miR-4489, hsa-miR-3606-3p, hsa-miR-450a-5p, hsa-miR-6893-5p, hsa-miR-10b-5p, hsa-miR-519d-3p, hsa-miR-181a-5p, hsa-miR-4762-5p, hsa-miR-3121-3p, hsa-miR-139-5p, hsa-miR-548as-3p, hsa-miR-6755-3p, hsa-miR-4292, hsa-miR-1228-5p, hsa-miR-375-3p, hsa-miR-372-5p, hsa-miR-548bb-5p, hsa-miR-4793-3p, hsa-miR-6769b-3p, hsa-miR-5681a, hsa-miR-4755-3p,
hsa-miR-195-5p, hsa-miR-3910, hsa-miR-92b-3p, hsa-miR-342-3p, hsa-miR-4756-5p, hsa-miR-6888-3p, hsa-miR-4804-3p, hsa-miR-4500, hsa-miR-568, hsa-miR-615-5p, hsa-miR-6811-3p, hsa-miR-4270, hsa-miR-506-3p, hsa-miR-483-5p, hsa-miR-588, hsa-miR-4522, hsa-miR-3192-5p, hsa-miR-135b-3p, hsa-miR-8073, hsa-miR-4677-5p, hsa-miR-329-3p, hsa-miR-197-3p, hsa-miR-4801, hsa-miR-432-5p, hsa-miR-146a-5p,
hsa-miR-324-5p, hsa-miR-200a-3p, hsa-miR-8485, hsa-miR-4739, hsa-miR-6083, hsa-miR-548aq-5p, hsa-miR-3166, hsa-miR-4478, hsa-miR-4537, hsa-miR-141-3p, hsa-miR-371b-5p, hsa-miR-520b-3p, hsa-miR-182-3p, hsa-miR-635, hsa-miR-4633-5p, hsa-miR-302d-3p, hsa-miR-6132, hsa-miR-335-3p, hsa-miR-302c-3p, hsa-miR-30d-5p, hsa-miR-373-3p, hsa-miR-4723-3p, hsa-miR-485-5p, hsa-miR-373-5p, hsa-miR-6774-5p,
hsa-miR-26b-5p, hsa-miR-4691-5p, hsa-miR-6749-3p, hsa-miR-455-3p, hsa-miR-3714, hsa-miR-5192, hsa-miR-6726-5p, hsa-miR-4737, hsa-miR-6833-3p, hsa-miR-6789-5p, hsa-miR-6080, hsa-miR-1277-5p, hsa-miR-20a-5p, hsa-miR-4510, hsa-miR-548i, hsa-miR-5680, hsa-miR-107, hsa-miR-214-5p, hsa-miR-127-5p, hsa-miR-4779, hsa-miR-29b-3p, hsa-miR-145-5p, hsa-miR-4300, hsa-miR-766-3p, hsa-miR-6510-3p,
hsa-miR-6770-3p, hsa-miR-23b-3p, hsa-miR-4685-5p, hsa-miR-423-5p, hsa-miR-431-5p, hsa-miR-365b-5p, hsa-miR-4716-5p, hsa-miR-29b-1-5p, hsa-miR-3919, hsa-miR-7158-3p, hsa-miR-3941, hsa-miR-34b-3p, hsa-miR-4722-5p, hsa-miR-302a-3p, hsa-miR-150-5p, hsa-let-7e-5p, hsa-miR-6730-5p, hsa-miR-377-5p, hsa-miR-888-3p, hsa-miR-6820-5p, hsa-miR-7162-5p, hsa-miR-5690, hsa-miR-665, hsa-miR-424-5p, hsa-miR-2116-5p,
hsa-miR-7113-5p, hsa-miR-3184-5p, hsa-miR-6762-3p, hsa-miR-27b-3p, hsa-miR-1178-3p, hsa-miR-3130-5p, hsa-miR-5692a, hsa-miR-6777-3p, hsa-miR-548as-5p, hsa-miR-519a-3p, hsa-miR-19a-3p, hsa-miR-6824-5p, hsa-miR-6505-5p, hsa-miR-655-5p, hsa-miR-4668-3p, hsa-miR-518a-5p, hsa-miR-6818-3p, hsa-miR-296-3p, hsa-miR-23a-3p, hsa-miR-130b-5p, hsa-miR-6722-3p, hsa-miR-1181, hsa-miR-21-5p, hsa-miR-548ad-5p, hsa-miR-513a-3p,
hsa-miR-30e-5p, hsa-miR-4435, hsa-miR-5580-3p, hsa-miR-9-5p, hsa-miR-18b-5p, hsa-miR-3922-3p, hsa-miR-6742-3p, hsa-miR-6845-3p, hsa-miR-371a-5p, hsa-miR-6878-5p, hsa-miR-1-3p, hsa-miR-372-3p, hsa-miR-221-3p, hsa-miR-4698, hsa-miR-4789-5p, hsa-miR-4266, hsa-miR-202-3p, hsa-miR-3199, hsa-miR-6739-3p, hsa-let-7c-5p, hsa-miR-98-5p, hsa-miR-135a-5p, hsa-miR-6721-5p, hsa-miR-4467, hsa-miR-27a-3p,
hsa-miR-6734-5p, hsa-miR-4649-3p, hsa-let-7i-5p, hsa-miR-7704, hsa-miR-152-5p, hsa-miR-6090, hsa-miR-21-3p, hsa-miR-4753-3p, hsa-miR-548h-5p, hsa-miR-6516-5p, hsa-miR-636, hsa-miR-1197, hsa-miR-5581-3p, hsa-miR-874-3p, hsa-miR-495-3p, hsa-miR-218-2-3p, hsa-let-7d-5p, hsa-miR-607, hsa-miR-362-3p, hsa-miR-3123, hsa-miR-1258, hsa-miR-6809-3p, hsa-miR-4763-3p, hsa-miR-26a-5p, hsa-miR-340-5p,
hsa-miR-520c-3p, hsa-miR-7703, hsa-miR-203a-3p, hsa-miR-501-5p, hsa-miR-122b-5p, hsa-miR-15b-5p, hsa-miR-5194, hsa-miR-1228-3p, hsa-miR-335-5p, hsa-miR-1226-5p, hsa-miR-29a-3p, hsa-miR-548d-5p, hsa-miR-6837-5p, hsa-miR-206, hsa-miR-302b-3p, hsa-miR-1304-3p, hsa-miR-7114-3p, hsa-miR-124-5p, hsa-let-7a-2-3p, hsa-miR-4280, hsa-miR-1266-3p, hsa-miR-130b-3p, hsa-miR-7162-3p, hsa-miR-377-3p, hsa-miR-1207-5p,
hsa-miR-4787-5p, hsa-miR-6499-3p, hsa-miR-500b-3p, hsa-miR-409-3p, hsa-miR-2115-5p, hsa-miR-222-3p, hsa-miR-4282, hsa-miR-25-5p, hsa-miR-6729-5p, hsa-miR-4441, hsa-miR-1912-3p, hsa-miR-6836-5p, hsa-miR-597-3p, hsa-miR-3652, hsa-miR-6872-3p, hsa-miR-6808-5p, hsa-miR-3171, hsa-miR-3620-3p, hsa-miR-548b-5p, hsa-miR-1271-5p, hsa-miR-198, hsa-miR-221-5p, hsa-miR-140-5p, hsa-miR-190b-5p, hsa-miR-3667-3p,
hsa-miR-613, hsa-miR-4325, hsa-miR-16-5p, hsa-miR-323a-3p, hsa-miR-4695-5p, hsa-miR-1265, hsa-miR-4781-3p, hsa-miR-6894-5p, hsa-miR-520e-3p, hsa-miR-548ar-5p, hsa-miR-3914, hsa-miR-4462, hsa-miR-106b-5p, hsa-miR-1180-5p, hsa-miR-182-5p, hsa-miR-367-3p, hsa-miR-519c-3p, hsa-miR-7150, hsa-miR-30b-5p, hsa-miR-6086, hsa-miR-1183, hsa-miR-134-5p, hsa-miR-1321, hsa-miR-653-5p, hsa-miR-520d-3p,
hsa-miR-1229-3p, hsa-miR-8065, hsa-miR-302f, hsa-miR-7977, hsa-miR-548ay-5p, hsa-miR-4306, hsa-miR-92a-3p, hsa-miR-28-3p, hsa-miR-4538, hsa-miR-4458, hsa-miR-32-5p, hsa-miR-6730-3p, hsa-miR-4763-5p, hsa-miR-618, hsa-miR-155-5p, hsa-miR-30a-5p, hsa-miR-204-5p, hsa-miR-6129, hsa-miR-519b-3p, hsa-miR-532-5p, hsa-miR-548ab, hsa-miR-548am-5p, hsa-miR-3613-3p, hsa-miR-17-5p, hsa-miR-223-3p,
hsa-miR-758-5p, hsa-miR-940, hsa-miR-6085, hsa-miR-513c-3p, hsa-miR-526b-5p, hsa-miR-4768-5p, hsa-miR-3664-5p, hsa-miR-106b-3p, hsa-miR-24-3p, hsa-miR-4688, hsa-miR-548c-3p, hsa-miR-605-5p, hsa-let-7b-5p, hsa-miR-6760-5p, hsa-miR-216b-5p, hsa-miR-6792-3p, hsa-miR-2277-3p, hsa-miR-6738-5p, hsa-miR-4644, hsa-miR-6514-3p, hsa-miR-6789-3p, hsa-miR-4453, hsa-miR-513a-5p, hsa-miR-15a-5p, hsa-miR-516a-3p,
hsa-miR-922, hsa-miR-7156-5p, hsa-miR-548v, hsa-miR-6890-5p, hsa-miR-7111-3p, hsa-miR-6743-5p, hsa-miR-504-3p, hsa-miR-8063, hsa-miR-4278, hsa-miR-1273h-3p, hsa-miR-4438, hsa-miR-3120-5p, hsa-miR-651-5p, hsa-miR-4457, hsa-miR-3976, hsa-miR-106a-5p, hsa-miR-8084, hsa-miR-3925-3p, hsa-miR-6817-3p, hsa-miR-411-5p, hsa-miR-4704-3p, hsa-miR-3176, hsa-miR-183-5p, hsa-miR-548j-5p, hsa-miR-1909-3p,
hsa-miR-451a, hsa-miR-500a-5p, hsa-miR-1234-3p, hsa-miR-555, hsa-miR-4539, hsa-miR-6895-3p, hsa-miR-548o-5p, hsa-miR-6884-5p, hsa-miR-548c-5p, hsa-miR-337-3p, hsa-let-7f-5p, hsa-miR-4771, hsa-miR-6757-3p, hsa-miR-877-3p, hsa-miR-302e, hsa-miR-603, hsa-miR-6840-3p, hsa-miR-6813-5p, hsa-miR-4736, hsa-miR-559, hsa-miR-6861-5p, hsa-miR-28-5p, hsa-miR-2467-3p, hsa-miR-504-5p, hsa-miR-1288-5p,
hsa-miR-6890-3p, hsa-miR-22-5p, hsa-miR-544a, hsa-miR-6807-5p, hsa-miR-1303, hsa-miR-6827-5p, hsa-miR-486-3p, hsa-miR-1827, hsa-miR-548ap-5p, hsa-miR-363-3p, hsa-miR-25-3p, hsa-miR-138-2-3p, hsa-miR-505-3p, hsa-miR-5009-3p, hsa-miR-4516, hsa-miR-374b-5p, hsa-miR-185-5p, hsa-miR-1247-3p, hsa-miR-371b-3p, hsa-miR-520a-3p, hsa-miR-96-5p, hsa-miR-3190-5p, hsa-miR-4789-3p, hsa-miR-3187-3p, hsa-miR-144-3p,
hsa-miR-4279, hsa-miR-148a-3p, hsa-miR-4735-3p, hsa-miR-361-5p, hsa-miR-93-5p, hsa-miR-4701-5p, hsa-miR-4684-5p, hsa-miR-6871-3p, hsa-miR-374a-5p, hsa-miR-651-3p, hsa-miR-548ak, hsa-miR-3681-3p, hsa-miR-4639-3p, hsa-miR-3183, hsa-miR-484, hsa-miR-4254, hsa-miR-616-5p, hsa-miR-6832-5p, hsa-miR-7107-5p, hsa-miR-4790-3p, hsa-miR-527, hsa-miR-219b-3p, hsa-miR-93-3p, hsa-miR-4273, hsa-miR-128-3p,
hsa-miR-122-5p, hsa-miR-615-3p, hsa-miR-20b-5p, hsa-miR-498-5p, hsa-miR-218-5p, hsa-miR-3926, hsa-let-7g-3p, hsa-miR-7110-3p, hsa-miR-19b-3p, hsa-miR-18a-5p, hsa-miR-2392, hsa-miR-658, hsa-miR-6875-3p, hsa-miR-7158-5p, hsa-miR-8052, hsa-miR-7160-5p, hsa-miR-365a-5p, hsa-miR-135b-5p, hsa-miR-6720-3p, hsa-miR-101-3p, hsa-miR-629-3p, hsa-miR-4430, hsa-miR-216a-3p, hsa-miR-548s, hsa-miR-1295b-5p,
hsa-miR-548au-5p, hsa-miR-124-3p, hsa-miR-548w, hsa-miR-412-3p, hsa-miR-125a-5p, hsa-miR-125b-5p, hsa-miR-548ae-5p, hsa-miR-660-3p, hsa-miR-4720-3p, hsa-miR-200c-3p, hsa-miR-200b-3p, hsa-miR-5591-5p, hsa-miR-920, hsa-miR-548a-5p, hsa-miR-6834-5p, hsa-miR-324-3p, hsa-let-7g-5p, hsa-miR-6133, hsa-miR-6754-5p, hsa-miR-216a-5p, hsa-miR-4680-5p, hsa-miR-548n, hsa-miR-203b-3p, hsa-miR-936, hsa-miR-4693-5p,
hsa-miR-5683, hsa-miR-516b-3p, hsa-miR-593-3p, hsa-miR-3929, hsa-miR-6130, hsa-miR-4482-5p, hsa-miR-190a-3p, hsa-miR-193b-5p, hsa-miR-584-5p

microRNA set: receptor signaling pathway via JAK-STAT (GO:0007259)
